Organism: Homo sapiens
Source: Probes & Drugs

Targets (41):
- ADORA3 (adenosine A3 receptor): biochemical pActivity 4.8
- ADRA1A (adrenoceptor alpha 1A): antagonist; biochemical pActivity 7.8
- ADRA1B (adrenoceptor alpha 1B): antagonist; biochemical pActivity 7.8
- ADRA1D (adrenoceptor alpha 1D): antagonist; biochemical pActivity 7.8
- ADRA2A (adrenoceptor alpha 2A): agonist, antagonist; biochemical pActivity 7.3; cellular pActivity 7.74
- ADRA2B (adrenoceptor alpha 2B): antagonist; biochemical pActivity 8.3
- ADRA2C (adrenoceptor alpha 2C): antagonist; biochemical pActivity 8.3
- AMPC: biochemical pActivity 4.75
- BLM (BLM RecQ like helicase): biochemical pActivity 5.95
- CHRM1 (cholinergic receptor muscarinic 1): biochemical pActivity 5.35
- CYP2C19 (cytochrome P450 family 2 subfamily C member 19): biochemical pActivity 4.6
- CYP2D6 (cytochrome P450 family 2 subfamily D member 6 (gene/pseudogene)): biochemical pActivity 5.95; cellular pActivity 5.0
- CYP3A4 (cytochrome P450 family 3 subfamily A member 4): biochemical pActivity 5.6
- DRD2 (dopamine receptor D2): antagonist; biochemical pActivity 5.75
- FBXO3 (F-box protein 3): biochemical pActivity 4.75
- FFP: biochemical pActivity 4.3
- HRH1 (histamine receptor H1): biochemical pActivity 4.77
- HTR1A (5-hydroxytryptamine receptor 1A): biochemical pActivity 5.03; cellular pActivity 5.12
- HTR1B (5-hydroxytryptamine receptor 1B): biochemical pActivity 6.06
- HTR2A (5-hydroxytryptamine receptor 2A): biochemical pActivity 5.8; cellular pActivity 6.45
- HTR2B (5-hydroxytryptamine receptor 2B): biochemical pActivity 5.33; cellular pActivity 5.52
- HTR2C (5-hydroxytryptamine receptor 2C): biochemical pActivity 4.89; cellular pActivity 6.54
- HTR3A (5-hydroxytryptamine receptor 3A): biochemical pActivity 5.37
- HTR7 (5-hydroxytryptamine receptor 7): biochemical pActivity 7.99
- KCNH2 (potassium voltage-gated channel subfamily H member 2): biochemical pActivity 5.42; cellular pActivity 4.74
- KCNJ11 (potassium inwardly rectifying channel subfamily J member 11): blocker
- KDM4E (lysine demethylase 4E): biochemical pActivity 4.4
- LMNA (lamin A/C): biochemical pActivity 5.3
- MAPT (microtubule associated protein tau): biochemical pActivity 4.7
- NFKB1 (nuclear factor kappa B subunit 1): biochemical pActivity 5.15
- NISCH (nischarin): biochemical pActivity 7.94
- OPRK1 (opioid receptor kappa 1): biochemical pActivity 5.72
- PMP22 (peripheral myelin protein 22): biochemical pActivity 4.17
- PTPN11 (protein tyrosine phosphatase non-receptor type 11): biochemical pActivity 6.5
- SCN1A (sodium voltage-gated channel alpha subunit 1): biochemical pActivity 5.08
- SCN2A (sodium voltage-gated channel alpha subunit 2): biochemical pActivity 5.08
- SCN3A (sodium voltage-gated channel alpha subunit 3): biochemical pActivity 5.08
- SIGMAR1 (sigma receptor chaperone 1): biochemical pActivity 6.26
- SLC22A1 (solute carrier family 22 member 1): biochemical pActivity 7.9
- SLC6A4 (solute carrier family 6 member 4): biochemical pActivity 5.37
- TSHR (thyroid stimulating hormone receptor): biochemical pActivity 4.4

Compound: PHENTOLAMINE
